GO term: regulation of centriole replication
Species: Caenorhabditis elegans
Database: Gene Ontology annotations
Description: Any process that modulates the frequency, rate or extent of the formation of a daughter centriole of an existing centriole.
Identifier: GO:0046599
Parent terms: is a regulation of centrosome duplication; is a regulation of organelle assembly
Regulates: regulates centriole replication
Child terms with annotated genes: negative regulation of centriole replication (1)
Aspect: biological process
Evidence codes: NAS non-traceable author statement

Genes annotated directly (2):
- dpl-1 (Transcription factor dpl-1): involved in, NAS PMID:26772748
- efl-1 (E2F/DP family winged-helix DNA-binding domain-containing protein): involved in, NAS PMID:26772748

Complexes and other annotated entities (1):
- E2F1-DP1 transcription factor complex: involved in, NAS PMID:26772748

Further genes annotated to more specific terms (1):
sds-22
